Relations of Homo sapiens SLC23A2 in curated interaction databases, through Pathway Commons

SLC23A2 interacts with AGPAT2 (BioGRID) [PMID 21988832]; C3orf52 (BioGRID) [PMID 32296183]; CMTM5 (BioGRID) [PMID 33961781]; COA1 (BioGRID) [PMID 26186194]; ERMP1 (BioGRID) [PMID 32296183]; GLCCI1 (BioGRID) [PMID 35271311]; H2BC9 (IntAct/BioGRID) [PMID 30021884]; HMGCS1 (BioGRID) [PMID 19953087]; HRAS (IntAct/BioGRID) [PMID 30194290]; JAGN1 (BioGRID) [PMID 32296183]; KRAS (IntAct/BioGRID) [PMID 30194290]; LGALS9 (BioGRID) [PMID 33961781]; NEDD4 (BioGRID) [PMID 19953087]; NRAS (IntAct/BioGRID) [PMID 30194290]; NSG1 (BioGRID) [PMID 32296183]; RASGEF1A (BioGRID) [PMID 33961781]; RPL7A (IntAct) [PMID 30021884]; SLC38A7 (BioGRID) [PMID 32296183]; SLC41A1 (BioGRID) [PMID 32296183]; TMEM60 (BioGRID) [PMID 32296183]; VIRMA (BioGRID) [PMID 29507755].